1-phosphatidylinositol 4-kinase activity
Caenorhabditis elegans, Gene Ontology annotations

Catalysis of the reaction: a 1-phosphatidyl-1D-myo-inositol + ATP = a 1-phosphatidyl-1D-myo-inositol 4-phosphate + ADP + H+.

Identifier: GO:0004430
Synonyms: phosphatidylinositol 4-kinase activity; PI 4-kinase activity; PI4-kinase activity; PI4K; PI4K-alpha activity; PtdIns-4-kinase activity
Parent terms: is a phosphatidylinositol kinase activity
Aspect: molecular function
Evidence codes: IBA biological aspect of ancestor; IEA electronic annotation

Genes annotated directly: enables, IEA; IBA (4):
C56A3.8, pifk-1A, pifk-1B, ZC8.6
